Transcription factor: ZBED6 (zinc finger BED-type containing 6)
Species: Homo sapiens
Database: ChEA3 tissue library, heart
Content: genes co-expressed with the factor in samples of this tissue

Co-expressed genes (300):
REV3L, GDAP2, BIRC6, SETX, RAPGEF6, AGO3, CEP350, SLC60A2, ATAD2B, INVS, ZNF81, VPS13B, WDFY3, SMG1P3, UTRN, ZNF426, ZNF460, ARFGEF1, BDP1, RANBP2, MACF1, MBD5, MYCBP2, POFUT3, ZNF562,
BLTP1, SCAF8, ZNF451, STK3, ATM, MYO9A, CHD9, ZNF805, AHCTF1, ERCC6L2, BTBD7, APC, ZKSCAN3, TBC1D32, FAT4, SENP5, SETD2, RP11-454F8.2, UBR5, TNRC6B, DENND4C, CDKAL1, ZNF557, HECTD1, POMK,
JMJD1C, RP11-169L17.3, SMAD2, VCPIP1, NUFIP2, KIAA0825, ZNF407, OTULIN, KMT2C, RALGAPA1P1, PIK3C3, ZNF268, SACS, ZNF430, ASB3, AL023806.1, INSYN2A, PDE6A, CHD6, CENPC, ASH1L, PDS5B, HELB, LRRTM2, NIPBL,
HOOK3, ANKRD17, MEGF11, LATS1, GK5, ZNF483, TCEANC2, MKLN1, RP11-536C10.3, MAP3K2, TMEM212, ZNF26, RP11-631M6.3, MLH3, NBAS, CAMSAP2, LRP6, ANKRD36C, NPFFR1, PCDHA4, RP4-814D15.1, POU5F2, ICE1, AL109923.1, CCDC122,
TASOR, PTPRG, LINC02898, ZNF236, PHC3, RGPD8, CHD2, AC092881.1, APAF1, SCAF11, PLCB1, STAG1, USP34, DICER1, PIK3R4, TMEM213, HNRNPA1P54, ZNF445, KDM5A, SPATA6L, ZNF518B, USP8, MED13, AKAP11, MAGI3,
AK3P5, CLN5, RALGAPA1, ZBTB8A, ZNF726, UTP20, SRFBP1, ICE2, HSPD1P11, ZNF780A, ZNF644, SAG, LRRC57, ANKRD36, ZBTB8B, ZNF788P, MAN1A2, SCD5, NBEAL1, UGGT1, NPHP3, SRD5A1, PGBD2, TAS2R31, TNKS,
KLRD1, ZNF782, METTL25, NOL9, OMG, BLTP3B, BCL2L14, SPICE1, GPALPP1, CEP192, HTN3, SPG11, CYP4F8, RPGRIP1L, HIVEP1, SNTB2, EFCAB6, TBC1D8B, TMPPE, ZNF141, RBMS3, ARID2, ATP1B1P1, PDZD8, ATP11B,
KLF12, PDE10A, NF1, DNAJC13, UBN2, CCDC144BP, HERC1, TMEM33, ZNF623, RP11-632K20.7, CCDC30, RP11-15J10.8, MED23, KANSL1, GYG2P1, SPAG9, ZNF507, SRBD1, ERVW-1, MTRFR, VIRMA, AKAP5, ATR, ZNF91, TAS2R30,
MRPS17P1, MAML2, DDX18P1, TRMT10B, ITPR1, ZNF543, FNDC3B, INTS2, ZNF737, DYNC2H1, SENP7, UBXN7, ZDBF2, PABPC1P11, SULT1B1, ZNF841, KYNU, FOXL2NB, CYB5R5, VPS13C, EPPIN, RP11-1264N5.1, ZNF527, CDK13, TRPS1,
CNTLN, RP11-648O15.1, ZNF250, CTCFL, PCNX1, DDX6, AKR7L, PUS7L, RP11-508N12.3, KIR3DX1, C6orf163, KMT2A, FAM135A, ZNF708, RP11-274B21.1, TUT4, MTRNR2L12, TPR, C4BPB, ZNF429, RNF138P1, ZNF37BP, ZNF652, TRPM7, LTN1,
RP1-76C18.1, AKR1B15, EMSY, ATF2, ZFYVE16, GPR18, SHPRH, HMGB3P9, RPL3P6, SMG1P5, RP11-9J18.1, TAF2, HMGB3P14, RTTN, RP11-578F21.1, ATF7IP, ZFYVE9, KCNG4, NCBP1, RP11-437B10.1, GPATCH2L, RASSF8, ZNF772, GPATCH2, ZNF510,
PRR14L, ZFX, BPTF, AL365202.1, ZNF99, RP11-767N6.2, RP11-176H8.1, RUFY2, RALGAPA2, ZNF776, RAPGEF2, PCDH9, LNPEP, PHACTR2, ASXL2, RP11-474L11.5, SOAT1, GON4L, ARFGEF2, ZNF669, NDUFA9P1, OR7D2, CCDC144CP, ZNF37A, NRIP1
